Compound: methimazole
Species: Homo sapiens
Database: DSigDB
Evidence: PubChem bioassay activity

Targets (2):
- EHMT2 (euchromatic histone lysine methyltransferase 2): Potency 44.6684 uM
- HSPB1 (heat shock protein family B (small) member 1): Ratio Potency (uM) 10.9501 uM
